Organism: Saccharomyces cerevisiae
Source: YeastEnrichr library GO Cellular Component 2018
Set type: genes annotated to a Gene Ontology cellular component

Genes (59):
AAT2, AGX1, AHP1, ATG36, BET4, CAT2, CIT2, CTA1, CTT1, DAL7, DCI1, DNM1, DSL1, DYN2, ECI1, ERG8, FAA2, FAT1, FIS1, FOX2, GPD1, GTO1, IDP3, INP1, INP2,
MDH3, MGM1, MLS1, MTC4, NPY1, OPT2, PCD1, PEX1, PEX18, PEX21, PEX29, PEX3, PEX30, PEX4, PEX5, PEX6, PEX7, PEX9, PNC1, POT1, POX1, PXA2, PXP1, PXP2, RHO1,
RMD5, SEC20, SEC39, STR3, TES1, UBP15, VPS1, VPS34, YIL089W

Gene list: peroxisome (GO:0005777)
